Organism: Danio rerio
Source: FishEnrichr library GO Cellular Component 2018
Set type: genes annotated to a Gene Ontology cellular component

Genes (34):
- actb1 (actin, beta 1)
- actb2 (actin, beta 2)
- asap3 (ArfGAP with SH3 domain, ankyrin repeat and PH domain 3)
- bcar1 (BCAR1 scaffold protein, Cas family member)
- cav1 (caveolin 1)
- cav2 (caveolin 2)
- cav3 (caveolin 3)
- cav4a (caveolin 4a)
- cav4b (caveolin 4b)
- ilk (integrin linked kinase)
- itgb1a (integrin subunit beta 1a)
- itgb1b (integrin subunit beta 1b)
- itgb2 (integrin subunit beta 2)
- itgb3a (integrin subunit beta 3a)
- itgb3b (integrin subunit beta 3b)
- itgb4 (integrin subunit beta 4)
- itgb5 (integrin subunit beta 5)
- itgb6 (integrin subunit beta 6)
- itgb7 (integrin subunit beta 7)
- itgb8 (integrin subunit beta 8)
- itgbl1 (integrin subunit beta like 1)
- parvaa (parvin, alpha a)
- parvab (parvin, alpha b)
- parvb (parvin, beta)
- parvg (parvin, gamma)
- peak1 (pseudopodium-enriched atypical kinase 1)
- pgm5 (phosphoglucomutase 5)
- pleca (plectin a)
- ptk2ab (protein tyrosine kinase 2ab)
- ptk2ba (protein tyrosine kinase 2 beta, a)
- ptk2bb (protein tyrosine kinase 2 beta, b)
- sdc4 (syndecan 4)
- si:ch211-167j9
- smtnl2 (smoothelin like 2)

Gene list: focal adhesion (GO:0005925)
